Organism: Homo sapiens
Source: MSigDB 2026.2.Hs, GO biological process

Members (66):
ABCG5, ABCG8, ADSL, AGT, ALAD, ANGPT2, ATP5F1A, BGLAP, BLOC1S6, BMP6, BNIP1, CAPN3, CAT, CBL, CDK1, CFL1, COL4A2, CREB1, CRY1, CRY2, CYBA, EDN1, FIS1, FN1, FNDC5,
FOS, GCG, GCLC, GCLM, HADH, HDAC5, IL10, IL10RA, IL6, ITGA2, ITGA5, ITGB1, ITGB3, KDM6B, KL, LEP, METRNL, MIR762, MMP2, MSTN, MYOG, OXCT1, OXT, PERM1, PIK3CA,
POSTN, PPARD, PPARGC1A, PRKAA1, PRKN, RARRES2, RBP4, RYR2, SLC38A2, SLC7A5, SOD2, SRD5A1, TNF, TOMM20, UCP3, UQCRC1

Set: GOBP_RESPONSE_TO_ACTIVITY
response to activity
Exact source: GO:0014823
